# endoplasmic reticulum membrane

Organism: Mus musculus
Source: miEAA, miRPathDB GO Cellular component mature

microRNAs (20):
mmu-miR-1191b-3p mmu-miR-1224-5p mmu-miR-130b-3p mmu-miR-1968-5p mmu-miR-291a-5p mmu-miR-291b-5p mmu-miR-3058-5p mmu-miR-3074-1-3p mmu-miR-3079-5p mmu-miR-328-3p mmu-miR-33-5p mmu-miR-331-3p mmu-miR-335-5p mmu-miR-34b-3p mmu-miR-409-3p mmu-miR-486a-5p mmu-miR-486b-5p mmu-miR-673-3p mmu-miR-7650-3p mmu-miR-878-3p
